Organism: Homo sapiens
Source: miEAA, miRTarBase mature

microRNAs (20):
- hsa-miR-151a-5p
- hsa-miR-151b
- hsa-miR-2115-5p
- hsa-miR-3150b-3p
- hsa-miR-3977
- hsa-miR-4635
- hsa-miR-4762-5p
- hsa-miR-4768-5p
- hsa-miR-4784
- hsa-miR-516a-3p
- hsa-miR-516b-3p
- hsa-miR-6817-3p
- hsa-miR-6833-3p
- hsa-miR-6873-3p
- hsa-miR-6885-3p
- hsa-miR-7110-3p
- hsa-miR-7162-5p
- hsa-miR-765
- hsa-miR-891b
- hsa-miR-942-5p

microRNA set: CBLB
